# ABaraaaapaa

Organism: Caenorhabditis elegans
Source: Alliance of Genome Resources curated wild-type expression

embryonic cell

Genes expressed here (2):
- elt-6 (Transcription factor elt-6): (Nematoda Life Stage, in situ reporter) PMID:11532911
- egl-18 (Putative transcription factor egl-18): (Nematoda Life Stage, in situ reporter) PMID:11532911

Identifier: WBbt:0006719
Parent terms: is a apoptotic cell; is a embryonic cell
